# lipid carrier activity

Organism: Candida tropicalis MYA-3404
Source: Gene Ontology annotations
Aspect: molecular function
Evidence codes: IEA electronic annotation

Directly binding to a specific lipid and delivering it either to an acceptor molecule or to a specific location.

Genes annotated directly (1):
- CTRG_00392 (glycolipid translocation protein): enables, IEA

Further genes annotated to more specific terms (6):
HET1, CTRG_00286, CTRG_05269, CTRG_02606, CTRG_00456, CTRG_02336

Identifier: GO:0005319
Parent terms: is a molecular carrier activity
Child terms with annotated genes: lipid transfer activity (1); intramembrane lipid carrier activity (5)
